# pentachlorophenol

Organism: Homo sapiens
Source: DSigDB
Evidence: ChEMBL activity

Targets (5):
- HPGD (15-hydroxyprostaglandin dehydrogenase): Potency 14125.4 nM
- TSHR (thyroid stimulating hormone receptor): Potency 31622.8 nM
- ALDH1A1 (aldehyde dehydrogenase 1 family member A1): Potency 17782.8 nM
- KDM4A (lysine demethylase 4A): Potency 56234.1 nM
- NFE2L2 (NFE2 like bZIP transcription factor 2): Potency 23109.3 nM
